# positive regulation of mammary gland epithelial cell proliferation

Organism: Canis lupus familiaris
Source: Gene Ontology annotations
Aspect: biological process
Evidence codes: IEA electronic annotation

Any process that activates or increases the rate or extent of mammary gland epithelial cell proliferation.

Genes annotated directly (3):
- RTN4 (reticulon 4): involved in, IEA
- ZNF703 (zinc finger protein 703): involved in, IEA
- RREB1 (ras responsive element binding protein 1): involved in, IEA

Identifier: GO:0033601
Synonyms: up regulation of mammary gland epithelial cell proliferation; up-regulation of mammary gland epithelial cell proliferation; upregulation of mammary gland epithelial cell proliferation
Parent terms: is a regulation of mammary gland epithelial cell proliferation; is a positive regulation of epithelial cell proliferation; is a positive regulation of developmental process; is a positive regulation of multicellular organismal process
Regulates: positively regulates mammary gland epithelial cell proliferation
